Organism: Homo sapiens
Source: DisGeNET, all sources
Class: Finding

Score 0.1 to 0.3 (28):
- COX6A1 (cytochrome c oxidase subunit 6A1)
- DNM2 (dynamin 2)
- EGR2 (early growth response 2)
- GJB1 (gap junction protein beta 1)
- LMNA (lamin A/C)
- MPZ (myelin protein zero)
- NEFL (neurofilament light chain)
- PMP2 (peripheral myelin protein 2)
- PMP22 (peripheral myelin protein 22)
- PRPS1 (phosphoribosyl pyrophosphate synthetase 1)
- SBF1 (SET binding factor 1)
- CNTNAP1 (contactin associated protein 1)
- LITAF (lipopolysaccharide induced TNF factor)
- ARHGEF10 (Rho guanine nucleotide exchange factor 10)
- FIG4 (FIG4 phosphoinositide 5-phosphatase)
- MFN2 (mitofusin 2)
- SLC12A6 (solute carrier family 12 member 6)
- NDRG1 (N-myc downstream regulated 1)
- KIF1B (kinesin family member 1B)
- DCAF8 (DDB1 and CUL4 associated factor 8)
- GDAP1 (ganglioside induced differentiation associated protein 1)
- PRX (periaxin)
- GNB4 (G protein subunit beta 4)
- INF2 (inverted formin 2)
- SBF2 (SET binding factor 2)
- HYCC1 (hyccin PI4KA lipid kinase complex subunit 1)
- MTRFR (mitochondrial translation release factor in rescue)
- FGD4 (FYVE, RhoGEF and PH domain containing 4)

Disease: Onion bulb formation
UMLS: C1847906
